TGFBRAP1 (Homo sapiens): relations recorded in MSigDB transcription factor motif sets

TGFBRAP1 has its expression controlled by MYB.